GABPA (GA binding protein transcription factor subunit alpha)
Homo sapiens, TFLink, small-scale evidence

Targets (8):
- BRCA1 (BRCA1 DNA repair associated): chromatin immunoprecipitation assay, inferred by curator [FANTOM4_via_DoRothEA, GTRD, IntAct_via_DoRothEA, ReMap]; PMID 29126285, 24234451, 23339184, 20211142, 27924024, 10773883
- ERBB2 (erb-b2 receptor tyrosine kinase 2): chromatin immunoprecipitation assay, inferred by curator [GTRD, ReMap, TRRUST]; PMID 7914192, 29087512, 29126285, 27924024
- OXTR (oxytocin receptor): chromatin immunoprecipitation assay, inferred by curator [GTRD, TRRUST]; PMID 29087512, 27924024, 10218980
- POLA1 (DNA polymerase alpha 1, catalytic subunit): chromatin immunoprecipitation assay, inferred by curator [GTRD, ReMap, TFactS_via_DoRothea]; PMID 22761861, 29126285, 27924024, 11004506
- RB1 (RB transcriptional corepressor 1): chromatin immunoprecipitation assay, inferred by curator [FANTOM4_via_DoRothEA, GTRD, ReMap]; PMID 29126285, 15966902, 20211142, 27924024, 8208529
- RPS3A (ribosomal protein S3A): chromatin immunoprecipitation assay, inferred by curator [GTRD, ReMap, TRRUST]; PMID 29126285, 29087512, 12463423, 27924024
- TOMM70 (translocase of outer mitochondrial membrane 70): chromatin immunoprecipitation assay, electrophoretic mobility shift assay, inferred by curator [GTRD, HTRI, ReMap, TRRUST]; PMID 29126285, 27924024, 17167546, 29087512, 22900683
- ZNF205 (zinc finger protein 205): chromatin immunoprecipitation assay, inferred by curator [GTRD, ReMap, TRRUST]; PMID 27924024, 29087512, 29126285, 22306510
